Organism: Drosophila melanogaster
Source: FlyEnrichr library GO Molecular Function 2018
Set type: genes annotated to a Gene Ontology molecular function

Genes (21):
AlkB, Fer3HCH, CG9743, Hph, pix, CG8630, Tsf2, fh, CG32500, Fad2, CG13623, CG30022, CG15531, IscU, Desat1, Tet, Desat2, glob1, Fer2LCH, Fer1HCH, CG9747

Gene set: iron ion binding (GO:0005506)
